Acute coronary syndrome
Homo sapiens, miEAA, MNDR precursor

microRNAs (420):
hsa-mir-1-2, hsa-mir-625, hsa-mir-21, hsa-mir-20a, hsa-mir-30e, hsa-mir-589, hsa-mir-3186, hsa-mir-520c, hsa-mir-511, hsa-mir-93, hsa-mir-301b, hsa-mir-378i, hsa-mir-452, hsa-mir-532, hsa-mir-490, hsa-mir-519d, hsa-mir-320e, hsa-mir-614, hsa-mir-519c, hsa-mir-598, hsa-mir-424, hsa-mir-627, hsa-mir-499b, hsa-mir-1181, hsa-mir-451b,
hsa-mir-1224, hsa-mir-222, hsa-mir-661, hsa-mir-1290, hsa-mir-668, hsa-mir-221, hsa-mir-944, hsa-mir-23a, hsa-mir-34a, hsa-mir-378a, hsa-mir-181d, hsa-mir-182, hsa-mir-1228, hsa-mir-376c, hsa-mir-208b, hsa-mir-1229, hsa-mir-663b, hsa-mir-148b, hsa-mir-196b, hsa-mir-621, hsa-mir-520d, hsa-mir-27a, hsa-mir-1183, hsa-mir-520h, hsa-mir-1258,
hsa-mir-492, hsa-mir-187, hsa-mir-494, hsa-mir-488, hsa-mir-506, hsa-mir-184, hsa-mir-147a, hsa-mir-593, hsa-mir-208a, hsa-mir-185, hsa-mir-1-1, hsa-mir-520b, hsa-mir-590, hsa-mir-708, hsa-mir-127, hsa-mir-544b, hsa-mir-193b, hsa-mir-624, hsa-mir-200a, hsa-mir-410, hsa-mir-211, hsa-mir-648, hsa-mir-552, hsa-mir-610, hsa-mir-449c,
hsa-mir-1245a, hsa-mir-133a-1, hsa-mir-422a, hsa-mir-671, hsa-mir-29c, hsa-mir-146a, hsa-mir-1273c, hsa-mir-622, hsa-mir-151a, hsa-mir-584, hsa-mir-520e, hsa-mir-125a, hsa-mir-96, hsa-mir-583, hsa-mir-146b, hsa-mir-522, hsa-mir-605, hsa-mir-152, hsa-mir-376b, hsa-mir-942, hsa-mir-615, hsa-mir-154, hsa-mir-302d, hsa-mir-409, hsa-mir-660,
hsa-mir-582, hsa-mir-215, hsa-mir-1207, hsa-mir-433, hsa-mir-527, hsa-mir-378b, hsa-mir-1296, hsa-mir-431, hsa-mir-122, hsa-mir-448, hsa-mir-595, hsa-mir-517a, hsa-mir-338, hsa-mir-384, hsa-mir-508, hsa-mir-323a, hsa-mir-302e, hsa-mir-767, hsa-mir-107, hsa-mir-718, hsa-mir-3940, hsa-mir-524, hsa-mir-1323, hsa-mir-539, hsa-mir-1231,
hsa-mir-193a, hsa-mir-377, hsa-mir-632, hsa-mir-561, hsa-mir-3149, hsa-mir-195, hsa-mir-1469, hsa-mir-133a-2, hsa-mir-1471, hsa-mir-1180, hsa-mir-1275, hsa-mir-766, hsa-mir-495, hsa-mir-513c, hsa-mir-642a, hsa-mir-500b, hsa-mir-143, hsa-mir-126, hsa-mir-371a, hsa-mir-1260a, hsa-mir-342, hsa-mir-361, hsa-mir-485, hsa-mir-365a, hsa-let-7d,
hsa-mir-638, hsa-mir-569, hsa-mir-758, hsa-mir-1297, hsa-mir-1246, hsa-mir-99a, hsa-mir-564, hsa-mir-302c, hsa-mir-2110, hsa-mir-641, hsa-mir-325, hsa-mir-19a, hsa-mir-3148, hsa-mir-301a, hsa-mir-212, hsa-mir-378f, hsa-mir-650, hsa-mir-148a, hsa-mir-874, hsa-mir-885, hsa-mir-383, hsa-let-7g, hsa-mir-3163, hsa-mir-544a, hsa-mir-760,
hsa-mir-451a, hsa-mir-599, hsa-mir-765, hsa-mir-202, hsa-mir-26b, hsa-mir-600, hsa-mir-300, hsa-mir-592, hsa-mir-147b, hsa-mir-200b, hsa-mir-1287, hsa-mir-1299, hsa-mir-1286, hsa-mir-571, hsa-mir-135b, hsa-mir-34b, hsa-mir-567, hsa-mir-18b, hsa-mir-18a, hsa-mir-345, hsa-mir-204, hsa-mir-657, hsa-mir-520f, hsa-mir-378g, hsa-mir-520a,
hsa-mir-501, hsa-mir-302a, hsa-mir-601, hsa-mir-423, hsa-mir-655, hsa-mir-223, hsa-mir-454, hsa-mir-663a, hsa-mir-577, hsa-mir-339, hsa-mir-487b, hsa-mir-636, hsa-mir-659, hsa-mir-450b, hsa-mir-149, hsa-mir-4306, hsa-mir-130a, hsa-mir-933, hsa-mir-30d, hsa-mir-191, hsa-mir-214, hsa-mir-1236, hsa-mir-27b, hsa-mir-502, hsa-mir-491,
hsa-let-7c, hsa-mir-500a, hsa-mir-432, hsa-mir-603, hsa-mir-140, hsa-mir-518b, hsa-mir-369, hsa-mir-3196, hsa-mir-188, hsa-mir-302b, hsa-mir-662, hsa-mir-337, hsa-mir-935, hsa-mir-367, hsa-mir-10b, hsa-mir-190a, hsa-mir-15b, hsa-mir-518c, hsa-mir-106b, hsa-mir-30b, hsa-mir-411, hsa-mir-92b, hsa-let-7i, hsa-mir-1303, hsa-mir-10a,
hsa-mir-873, hsa-mir-611, hsa-mir-1227, hsa-mir-375, hsa-mir-3151, hsa-mir-181c, hsa-mir-455, hsa-mir-323b, hsa-mir-1827, hsa-mir-507, hsa-mir-1322, hsa-mir-922, hsa-mir-206, hsa-mir-449a, hsa-mir-296, hsa-mir-596, hsa-mir-421, hsa-mir-487a, hsa-mir-186, hsa-mir-612, hsa-mir-139, hsa-mir-429, hsa-mir-17, hsa-mir-654, hsa-mir-640,
hsa-mir-20b, hsa-mir-1256, hsa-mir-144, hsa-mir-381, hsa-mir-591, hsa-mir-617, hsa-mir-449b, hsa-mir-137, hsa-mir-629, hsa-mir-378h, hsa-mir-183, hsa-mir-513b, hsa-mir-198, hsa-mir-938, hsa-mir-382, hsa-mir-95, hsa-mir-217, hsa-mir-365b, hsa-mir-2861, hsa-mir-216b, hsa-mir-635, hsa-mir-363, hsa-mir-136, hsa-mir-711, hsa-mir-658,
hsa-mir-642b, hsa-mir-224, hsa-mir-22, hsa-mir-302f, hsa-mir-557, hsa-mir-374b, hsa-mir-197, hsa-mir-372, hsa-mir-1271, hsa-mir-484, hsa-mir-616, hsa-mir-1305, hsa-mir-340, hsa-mir-510, hsa-mir-575, hsa-mir-1234, hsa-mir-28, hsa-mir-499a, hsa-mir-370, hsa-mir-331, hsa-mir-330, hsa-mir-299, hsa-mir-34c, hsa-mir-542, hsa-mir-134,
hsa-mir-619, hsa-mir-1909, hsa-mir-518f, hsa-mir-33a, hsa-mir-2355, hsa-mir-545, hsa-mir-504, hsa-mir-23b, hsa-mir-633, hsa-mir-100, hsa-mir-505, hsa-mir-326, hsa-mir-497, hsa-mir-216a, hsa-mir-1301, hsa-mir-570, hsa-mir-1266, hsa-mir-602, hsa-mir-373, hsa-mir-519e, hsa-mir-4257, hsa-mir-324, hsa-mir-99b, hsa-mir-425, hsa-mir-1915,
hsa-mir-15a, hsa-mir-205, hsa-mir-503, hsa-mir-628, hsa-mir-200c, hsa-mir-335, hsa-mir-572, hsa-mir-518e, hsa-mir-362, hsa-mir-647, hsa-mir-489, hsa-mir-548b, hsa-mir-199b, hsa-mir-523, hsa-mir-498, hsa-mir-32, hsa-mir-520g, hsa-mir-210, hsa-mir-25, hsa-mir-328, hsa-mir-151b, hsa-mir-574, hsa-mir-378e, hsa-mir-29a, hsa-mir-1247,
hsa-mir-1293, hsa-mir-374a, hsa-mir-1179, hsa-mir-320a, hsa-mir-132, hsa-mir-142, hsa-mir-744, hsa-mir-548c, hsa-mir-30a, hsa-mir-130b, hsa-mir-31, hsa-mir-297, hsa-mir-769, hsa-mir-98, hsa-mir-141, hsa-mir-526b, hsa-mir-190b, hsa-mir-551a, hsa-mir-630, hsa-mir-608, hsa-mir-646, hsa-mir-1249, hsa-mir-26a-1, hsa-mir-1245b, hsa-mir-652,
hsa-mir-493, hsa-mir-150, hsa-mir-378c, hsa-mir-525, hsa-mir-1202, hsa-mir-675, hsa-mir-33b, hsa-mir-192, hsa-mir-298, hsa-mir-145, hsa-mir-483, hsa-mir-519b, hsa-let-7b, hsa-mir-346, hsa-mir-106a, hsa-let-7e, hsa-mir-637, hsa-mir-517c, hsa-mir-155, hsa-mir-379
